Phenotype: larval VO1 motor neuron
Species: Drosophila melanogaster
Database: FlyBase phenotype annotations (phenotypic class, or the anatomical structure affected)
Description: Motor neuron of the 3-1 lineage with a large cell body located adjacent to that of RP1 (Schmid et al., 1999). It innervates the contralateral ventral oblique muscle 1 (VO1; muscle 30) (Zarin et al., 2019).
Identifier: FBbt:00001456
Synonyms: MN-VO1; MN30-Ib; RP4 motor neuron
Parent terms: is a RP neuron; is a lineage NB3-1 primary motor neuron; is a type Ib motor neuron; is a larval internal muscle motor neuron
Child terms with annotated genes: larval A1-7-innervating VO1 motor neuron (1)

Genes whose perturbation gives this phenotype (3):
- Tl (Toll): Tl<r1> (heat sensitive) PMID:7750635; Tl<r2> (heat sensitive) PMID:7750635
- nub (nubbin): nub<hs.P> PMID:7623801
- Ptp52F (Protein tyrosine phosphatase 52F): Ptp52F<18.3> PMID:11684671

Further genes annotated to more specific terms (1):
side
